Disease: Hyaloideoretinal degeneration of Wagner
Species: Homo sapiens
Database: DisGeNET, all sources
UMLS: C1840452
Class: Disease or Syndrome

Score 0.3 or more (4):
- VCAN (versican)
- COL2A1 (collagen type II alpha 1 chain)
- PAX6 (paired box 6)
- WT1 (WT1 transcription factor)

Score 0.1 to 0.3 (1):
VCAN-AS1

Score below 0.1, mostly text-mined (2):
- COL11A1 (collagen type XI alpha 1 chain)
- HAPLN1 (hyaluronan and proteoglycan link protein 1)
